Organism: Mus musculus
Source: Gene Ontology annotations
Aspect: biological process
Evidence codes: EXP inferred from experiment; IBA biological aspect of ancestor; IDA direct assay; IEA electronic annotation; IEP expression pattern; IMP mutant phenotype; ISO sequence orthology

Genes annotated directly (39):
- Dvl1 (dishevelled segment polarity protein 1): involved in, IDA (occurs in glutamatergic synapse; occurs in cerebral cortex) PMID:23826333; IMP (occurs in glutamatergic synapse; occurs in cerebral cortex) PMID:23826333
- Wnt7a (WNT family member 7A): involved in, IDA (occurs in glutamatergic synapse; occurs in hippocampal formation) PMID:21670302; IMP (occurs in glutamatergic synapse; occurs in hippocampal formation) PMID:21670302
- Adam10 (a disintegrin and metallopeptidase domain 10): involved in, EXP (occurs in glutamatergic synapse; occurs in hippocampal formation) PMID:23083742; IDA (occurs in glutamatergic synapse; occurs in hippocampal formation) PMID:23083742; IEP (occurs in glutamatergic synapse; occurs in hippocampal formation) PMID:23083742; IMP (occurs in glutamatergic synapse; occurs in hippocampal formation) PMID:23083742
- Nf1 (neurofibromin 1): involved in, IDA (occurs in glutamatergic synapse; occurs in hippocampal formation) PMID:22105171; IMP (occurs in glutamatergic synapse; occurs in hippocampal formation) PMID:22105171
- Asap1 (ArfGAP with SH3 domain, ankyrin repeat and PH domain1): involved in, IDA (occurs in glutamatergic synapse; occurs in hippocampal formation) PMID:23050017; IMP (occurs in glutamatergic synapse; occurs in hippocampal formation) PMID:23050017
- Wasl (WASP like actin nucleation promoting factor): involved in, IDA (occurs in glutamatergic synapse; occurs in hippocampal formation) PMID:25851601; IMP (occurs in glutamatergic synapse; occurs in hippocampal formation) PMID:25851601
- Afdn (afadin, adherens junction formation factor): involved in, IEA
- Grid2 (glutamate receptor, ionotropic, delta 2): involved in, IEA
- Pafah1b1 (platelet-activating factor acetylhydrolase, isoform 1b, subunit 1): involved in, IDA (occurs in glutamatergic synapse; occurs in hippocampal formation) PMID:23483716; IMP (occurs in glutamatergic synapse; occurs in hippocampal formation) PMID:23483716
- Grid1 (glutamate receptor, ionotropic, delta 1): involved in, EXP (occurs in glutamatergic synapse; occurs in cerebral cortex) PMID:25721396; EXP (occurs in glutamatergic synapse; occurs in hippocampal formation) PMID:25721396; IDA (occurs in glutamatergic synapse; occurs in cerebral cortex) PMID:25721396; IDA (occurs in glutamatergic synapse; occurs in hippocampal formation) PMID:25721396; 5 more
- Wnt5a (WNT family member 5A): involved in, IEA; ISO
- Akt1 (Akt serine/threonine kinase 1): involved in, IDA (occurs in glutamatergic synapse; occurs in basal ganglion) PMID:26844834; IMP (occurs in glutamatergic synapse; occurs in basal ganglion) PMID:26844834
- Nrp2 (neuropilin 2): involved in, IDA (occurs in glutamatergic synapse; occurs in cerebral cortex) PMID:20010807; IMP (occurs in glutamatergic synapse; occurs in cerebral cortex) PMID:20010807
- Disc1 (disrupted in schizophrenia 1): involved in, IDA (occurs in glutamatergic synapse; occurs in cerebral cortex) PMID:23826333; IMP (occurs in glutamatergic synapse; occurs in cerebral cortex) PMID:23826333
- Psen2 (presenilin 2): involved in, IDA (occurs in glutamatergic synapse; occurs in hippocampal formation) PMID:23083742; IEP (occurs in glutamatergic synapse; occurs in hippocampal formation) PMID:23083742; IMP (occurs in glutamatergic synapse; occurs in hippocampal formation) PMID:23083742
- Lrfn2 (leucine rich repeat and fibronectin type III domain containing 2): involved in, IDA (occurs in hippocampal formation) PMID:28604739; IMP (occurs in hippocampal formation) PMID:28604739
- Abhd17a (abhydrolase domain containing 17A): involved in, IBA; ISO; IEA
- Abhd17c (abhydrolase domain containing 17C): involved in, IBA; ISO; IEA
- Ncan (neurocan): involved in, EXP (occurs in glutamatergic synapse; occurs in cerebral cortex) PMID:30356641; IDA (occurs in glutamatergic synapse; occurs in cerebral cortex) PMID:30356641
- Dgkb (diacylglycerol kinase, beta): involved in, IDA (occurs in glutamatergic synapse; occurs in hippocampal formation) PMID:20657643; IMP (occurs in glutamatergic synapse; occurs in hippocampal formation) PMID:20657643
- Itsn1 (intersectin 1 (SH3 domain protein 1A)): involved in, ISO; IEA
- Cdc42 (cell division cycle 42): involved in, IDA (occurs in glutamatergic synapse; occurs in hippocampal formation) PMID:25851601; IMP (occurs in glutamatergic synapse; occurs in hippocampal formation) PMID:25851601
- Vps35 (VPS35 retromer complex component): involved in, IEA
- Hspa8 (heat shock protein family A (Hsp70) member 8): involved in, EXP (occurs in glutamatergic synapse; occurs in olfactory cortex) PMID:28234934; IDA (occurs in glutamatergic synapse; occurs in olfactory cortex) PMID:28234934
- Arf4 (ARF GTPase 4): involved in, IDA (occurs in glutamatergic synapse; occurs in hippocampal formation) PMID:23050017; IMP (occurs in glutamatergic synapse; occurs in hippocampal formation) PMID:23050017
- Abhd17b (abhydrolase domain containing 17B): involved in, IBA; ISO; IEA
- Vhl (von Hippel-Lindau tumor suppressor): involved in, IDA (occurs in glutamatergic synapse; occurs in hippocampal formation) PMID:26972007; IEP (occurs in glutamatergic synapse; occurs in hippocampal formation) PMID:26972007; IMP (occurs in glutamatergic synapse; occurs in hippocampal formation) PMID:26972007
- Shank3 (SH3 and multiple ankyrin repeat domains 3): involved in, ISO; IEA
- Sema3f (sema domain, immunoglobulin domain (Ig), short basic domain, secreted, (semaphorin) 3F): involved in, IDA (occurs in glutamatergic synapse; occurs in cerebral cortex) PMID:20010807; IMP (occurs in glutamatergic synapse; occurs in cerebral cortex) PMID:20010807; IDA (occurs in glutamatergic synapse; occurs in cerebral cortex) PMID:25143608; IMP (occurs in glutamatergic synapse; occurs in cerebral cortex) PMID:25143608
- Epha7 (Eph receptor A7): involved in, IDA (occurs in glutamatergic synapse; occurs in cerebral cortex) PMID:24707048; IMP (occurs in glutamatergic synapse; occurs in cerebral cortex) PMID:24707048
- Ghsr (growth hormone secretagogue receptor): involved in, ISO; IEA
- Tanc1 (tetratricopeptide repeat, ankyrin repeat and coiled-coil containing 1): involved in, IBA; ISO
- Plppr4 (phospholipid phosphatase related 4): involved in, IDA (occurs in Schaffer collateral - CA1 synapse) PMID:27453502; IDA (occurs in glutamatergic synapse; occurs in hippocampal formation) PMID:27453502; IMP (occurs in Schaffer collateral - CA1 synapse) PMID:27453502; IMP (occurs in glutamatergic synapse; occurs in hippocampal formation) PMID:27453502
- Dact1 (dishevelled-binding antagonist of beta-catenin 1): involved in, IDA (occurs in glutamatergic synapse; occurs in hippocampal formation) PMID:20335472; IMP (occurs in glutamatergic synapse; occurs in hippocampal formation) PMID:20335472; IDA (occurs in glutamatergic synapse; occurs in cerebral cortex) PMID:23826333; IMP (occurs in glutamatergic synapse; occurs in cerebral cortex) PMID:23826333
- Pak3 (p21 (RAC1) activated kinase 3): involved in, IDA (occurs in glutamatergic synapse; occurs in hippocampal formation) PMID:25851601; IMP (occurs in glutamatergic synapse; occurs in hippocampal formation) PMID:25851601
- Rps6ka5 (ribosomal protein S6 kinase A5): involved in, IDA (occurs in hippocampal formation) PMID:23077336; IMP (occurs in hippocampal formation) PMID:23077336
- Nrcam (neuronal cell adhesion molecule): involved in, IDA (occurs in glutamatergic synapse; occurs in cerebral cortex) PMID:25143608; IMP (occurs in glutamatergic synapse; occurs in cerebral cortex) PMID:25143608
- Arhgap22 (Rho GTPase activating protein 22): involved in, IBA; IEA; ISO
- Psen1 (presenilin 1): involved in, IDA (occurs in glutamatergic synapse; occurs in hippocampal formation) PMID:23083742; IEP (occurs in glutamatergic synapse; occurs in hippocampal formation) PMID:23083742; IMP (occurs in glutamatergic synapse; occurs in hippocampal formation) PMID:23083742

Genes annotated directly: involved in, ISO (17):
- Baiap2 (brain-specific angiogenesis inhibitor 1-associated protein 2)
- Cdkl5 (cyclin dependent kinase like 5)
- Chmp2b (charged multivesicular body protein 2B)
- Ghrl (ghrelin)
- Hnrnpm (heterogeneous nuclear ribonucleoprotein M)
- Il1rapl1 (interleukin 1 receptor accessory protein-like 1)
- Mark2 (MAP/microtubule affinity regulating kinase 2)
- Mink1 (misshapen-like kinase 1 (zebrafish))
- Ptprf (protein tyrosine phosphatase receptor type F)
- Rapgef4 (Rap guanine nucleotide exchange factor (GEF) 4)
- Rbmx (RNA binding motif protein, X chromosome)
- Rheb (Ras homolog enriched in brain)
- Ror2 (receptor tyrosine kinase-like orphan receptor 2)
- Shank2 (SH3 and multiple ankyrin repeat domains 2)
- Taok2 (TAO kinase 2)
- Tiam1 (T cell lymphoma invasion and metastasis 1)
- Tsc2 (TSC complex subunit 2)

Further genes annotated to more specific terms (151):
Abi2, Abi3, Abi3bp, Actr2, Actr3, Apoe, App, Arc, Arhgap12, Arhgap32, Arhgap33, Arhgap44, Arhgef15, Asic1, Asic2, Bhlhb9, Camk2b, Caprin1, Caprin2, Carmil3, Cask, Caskin1, Cbln1, Cc2d1a, Cdh2,
Cdk5, Cdk5r1, Cfl1, Cpeb3, Cript, Crmp1, Cttn, Cux2, Cyfip2, Dbn1, Dclk1, Dcx, Dhx36, Dnm1l, Dnm3, Dock1, Dock10, Dock4, Dpysl2, Dtnbp1, Eef2k, Efna1, Elmo1, Elmo2, Epha4,
Ephb2, Erbb4, Fam107a, Fcgr2b, Fgfr1, Flrt2, Fyn, Gna13, Grin1, Grin2b, Grin3a, Grm5, Homer1, Htr4, Il1rap, Ins1, Ins2, Iqgap1, Iqsec2, Itpka, Kalrn, Kif1a, Lats1, Lrfn1, Lrfn4,
Lrp4, Lrp8, Lrrc4b, Lrrk2, Lrrtm1, Lrrtm2, Lzts1, Lzts3, Map1b, Mapre3, Marcks, Mark1, Mfn1, Mfn2, Nae1, Nckipsd, Nectin3, Nedd8, Nedd9, Neurl1a, Ngef, Nlgn1, Nlgn3, Nrxn1, Nrxn2,
Numb, Numbl, Opa1, Pacsin1, Palm, Pcdh7, Pdlim5, Ppfia2, Ppp1r9a, Ppp1r9b, Prickle1, Prickle2, Prnp, Psd, Pten, Ptk2b, Ptpn1, Ptprd, Ptprs, Pum2, Rac1, Rac3, Reln, Rhog, Rtn4,
Rtn4r, S1pr2, Samd4, Sema4c, Senp1, Sigmar1, Sipa1l1, Slc12a5, Slc30a1, Smad3, Srcin1, Srgap3, Stau2, Syndig1, Tanc2, Trim47, Ube2m, Ube3a, Ube3b, Usp9x, Xlr3b, Xlr4b, Zdhhc15, Zdhhc8, Zfp804a,
Zmynd8

GO term: regulation of postsynapse organization
Any process that modulates the physical form of a postsynapse.
Identifier: GO:0099175
Synonyms: regulation of postsynapse organisation; regulation of postsynapse structure
Parent terms: is a regulation of synapse organization
Regulates: regulates postsynapse organization
Child terms with annotated genes: regulation of dendritic spine morphogenesis (69); regulation of postsynapse assembly (63); regulation of dendritic spine maintenance (19); regulation of postsynaptic density organization (28)
